# BHLHE40 (basic helix-loop-helix family member e40)

Organism: Homo sapiens
Source: DoRothEA
Confidence scale: A (highest, curated) to E (lowest, predicted from motifs or co-expression)

Confidence C, negative mode of regulation (58):
TNFSF9 SYNJ2 NEMP1 ID2 FKBP5 XXYLT1 MICAL3 CD83 CUX1 CTTN SRC VGLL4 SNAP47 GFOD1 FLNB CCDC57 RASSF5 MIDEAS NR1D1 RGS9 PARVB EGLN3 SEMA4B RARA MAP2K3
SMAD7 SUB1 BCOR LDLR SLC37A1 BCL3 PFKFB3 SRCIN1 SH3BP2 CSK ACTB UBE2D3 TLE3 SLC7A5 IRF2BP2 CDKN1A SLC16A3 PLEC GDF15 ZFP36L1 TRAPPC9 ANKRD11 GNA12 CREB5 DLGAP1
ARHGEF3 ABCC1 JMJD1C PIM1 ACAP3 HES1 NR4A1 RALGDS
